Organism: Arabidopsis thaliana
Source: Gene Ontology annotations
Aspect: biological process
Evidence codes: IBA biological aspect of ancestor; IDA direct assay; IEA electronic annotation

Genes annotated directly (7):
- AT1G49980 (DNA/RNA polymerases superfamily protein): involved in, IBA
- AT5G52800 (DNA primase): involved in, IEA
- DPB2 (DNA polymerase epsilon subunit B2): involved in, IBA
- PCNA2 (proliferating cell nuclear antigen 2): acts upstream of or within, IDA PMID:18494853
- POLH (Y-family DNA polymerase H): acts upstream of or within, IDA PMID:18494853 | involved in, IBA
- REV1 (DNA-directed DNA polymerase): involved in, IEA; IBA
- REV3 (recovery protein 3): involved in, IBA

GO term: error-prone translesion synthesis
The conversion of DNA-damage induced single-stranded gaps into large molecular weight DNA after replication by using a specialized DNA polymerase or replication complex to insert a defined nucleotide across the lesion. This process does not remove the replication-blocking lesions and causes an increase in the endogenous mutation level. For example, in E. coli, a low fidelity DNA polymerase, pol V, copies lesions that block replication fork progress. This produces mutations specifically targeted to DNA template damage sites, but it can also produce mutations at undamaged sites.
Identifier: GO:0042276
Synonyms: mutagenic PRR
Parent terms: is a translesion synthesis
